Organism: Candida albicans SC5314
Source: Gene Ontology annotations
Aspect: biological process
Evidence codes: IBA biological aspect of ancestor; IEA electronic annotation

Genes annotated directly (2):
- CNT (Cntp): acts upstream of or within, IEA | involved in, IBA
- CAALFM_C400680WA: acts upstream of or within, IEA

GO term: nucleoside transmembrane transport
The directed movement of nucleoside across a membrane.
Identifier: GO:1901642
Synonyms: nucleoside membrane transport
Parent terms: is a nucleoside transport; is a transmembrane transport
